GO term: methylglyoxal catabolic process
Species: Dictyostelium discoideum
Database: Gene Ontology annotations
Description: The chemical reactions and pathways resulting in the breakdown of methylglyoxal, CH3-CO-CHO, the aldehyde of pyruvic acid.
Identifier: GO:0051596
Synonyms: methylglyoxal breakdown; methylglyoxal catabolism; methylglyoxal degradation
Parent terms: is a methylglyoxal metabolic process; is a ketone catabolic process; is a aldehyde catabolic process; is a cellular detoxification of methylglyoxal
Aspect: biological process
Evidence codes: IBA biological aspect of ancestor; IEA electronic annotation; ISS sequence or structural similarity

Genes annotated directly (3):
- gloB2 (beta-lactamase domain-containing protein): acts upstream of or within, ISS
- PFP1 (DJ-1/ThiJ/PfpI family protein): involved in, IEA
- gloB1 (beta-lactamase domain-containing protein): acts upstream of or within, ISS | involved in, IEA

Genes annotated directly: involved in, IBA (4):
- DDB_G0280019 (hypothetical protein)
- DDB_G0285969 (DJ-1/ThiJ/PfpI family protein)
- DDB_G0286443 (hypothetical protein)
- gloA (glyoxylase I)
